# protein-arginine N-methyltransferase activity

Organism: Rattus norvegicus
Source: Gene Ontology annotations
Aspect: molecular function
Evidence codes: IBA biological aspect of ancestor; IDA direct assay; IEA electronic annotation; ISO sequence orthology; ISS sequence or structural similarity

Catalysis of the reaction: S-adenosyl-L-methionine + (protein)-arginine = S-adenosyl-L-homocysteine + (protein)-N-methyl-arginine.

Genes annotated directly (11):
- Carm1 (coactivator-associated arginine methyltransferase 1): enables, IEA; ISS; ISO
- Fbxo11 (F-box protein 11): enables, ISO
- Prmt1 (protein arginine methyltransferase 1): enables, IDA PMID:10899106; IEA; ISO
- Prmt1l1 (protein arginine methyltransferase 1 like 1): enables, IEA
- Prmt2 (protein arginine methyltransferase 2): enables, IEA; IBA; ISO
- Prmt3 (protein arginine methyltransferase 3): enables, IDA PMID:10899106; IDA PMID:9642256; IEA; IBA; 1 more
- Prmt5 (protein arginine methyltransferase 5): enables, IEA; ISO
- Prmt6 (protein arginine methyltransferase 6): enables, IEA; IBA; ISO
- Prmt7 (protein arginine methyltransferase 7): enables, IEA; IBA
- Prmt8 (protein arginine methyltransferase 8): enables, IEA; ISO
- Prmt9 (protein arginine methyltransferase 9): enables, IEA; IBA; ISO

Further genes annotated to more specific terms (2):
Ndufaf7 Mettl23

Identifier: GO:0016274
Synonyms: PRMT activity
Parent terms: is a protein methyltransferase activity; is a arginine N-methyltransferase activity
Child terms with annotated genes: protein-arginine omega-N monomethyltransferase activity (6); protein-arginine omega-N asymmetric methyltransferase activity (8); protein-arginine omega-N symmetric methyltransferase activity (4); histone H3R17 methyltransferase activity (2); histone H4R3 methyltransferase activity (5); histone H3R2 methyltransferase activity (2); histone H2AR3 methyltransferase activity (2); histone H3R26 methyltransferase activity (1)
